buffering
Homo sapiens, Harmonizome dataset GeneRIF Biological Term Annotations

Set type: biological term
Association: gene-biological term associations from literature-supported statements describing functions of genes
Measurement: association by literature curation

Genes (11):
- ABCD3 (ATP binding cassette subfamily D member 3)
- ASF1A (anti-silencing function 1A histone chaperone)
- CALB1 (calbindin 1)
- KCNJ10 (potassium inwardly rectifying channel subfamily J member 10)
- MTOR (mechanistic target of rapamycin kinase)
- NCOR1 (nuclear receptor corepressor 1)
- NCOR2 (nuclear receptor corepressor 2)
- SLC1A2 (solute carrier family 1 member 2)
- SLC4A4 (solute carrier family 4 member 4)
- SOD1 (superoxide dismutase 1)
- TRPV6 (transient receptor potential cation channel subfamily V member 6)
